tuberculosis
Homo sapiens, Enrichr library OMIM Expanded

Set type: genes associated with a disease
Resource: http://www.omim.org/downloads

Genes (86):
- ADCY1 (adenylate cyclase 1)
- ADCY2 (adenylate cyclase 2)
- ADCY5 (adenylate cyclase 5)
- ADORA2A (adenosine A2a receptor)
- ADRB2 (adrenoceptor beta 2)
- AHR (aryl hydrocarbon receptor)
- AIP (AHR interacting HSP90 co-chaperone)
- AKAP13 (A-kinase anchoring protein 13)
- APC (APC regulator of Wnt signaling pathway)
- ARHGEF4 (Rho guanine nucleotide exchange factor 4)
- ARNT (aryl hydrocarbon receptor nuclear translocator)
- AXIN2 (axin 2)
- BUB1 (BUB1 mitotic checkpoint serine/threonine kinase)
- CAV1 (caveolin 1)
- CAV3 (caveolin 3)
- CCND1 (cyclin D1)
- CD209 (CD209 molecule)
- CDK1 (cyclin dependent kinase 1)
- CDX2 (caudal type homeobox 2)
- CEBPA (CCAAT enhancer binding protein alpha)
- CGA (glycoprotein hormones, alpha polypeptide)
- CREB1 (cAMP responsive element binding protein 1)
- CREBBP (CREB binding lysine acetyltransferase)
- CRHR1 (corticotropin releasing hormone receptor 1)
- CSNK2A1 (casein kinase 2 alpha 1)
- CSNK2A2 (casein kinase 2 alpha 2)
- CTBP1 (C-terminal binding protein 1)
- CTNNB1 (catenin beta 1)
- CXCR2 (C-X-C motif chemokine receptor 2)
- DRD1 (dopamine receptor D1)
- DRD2 (dopamine receptor D2)
- EGFR (epidermal growth factor receptor)
- EP300 (EP300 lysine acetyltransferase)
- FOS (Fos proto-oncogene, AP-1 transcription factor subunit)
- FUS (FUS DNA/RNA binding protein)
- GIPC1 (GIPC PDZ domain containing family member 1)
- GNAI2 (G protein subunit alpha i2)
- GNAQ (G protein subunit alpha q)
- GNAS (GNAS complex locus)
- GTF2B (general transcription factor IIB)
- HDAC2 (histone deacetylase 2)
- HMGA2 (high mobility group AT-hook 2)
- HNF1A (HNF1 homeobox A)
- HNF1B (HNF1 homeobox B)
- HNF4A (hepatocyte nuclear factor 4 alpha)
- HSP90AA1 (heat shock protein 90 alpha family class A member 1)
- IFNG (interferon gamma)
- IFNGR1 (interferon gamma receptor 1)
- IGF1R (insulin like growth factor 1 receptor)
- IQGAP1 (IQ motif containing GTPase activating protein 1)
- JAK1 (Janus kinase 1)
- JAK2 (Janus kinase 2)
- KPNA2 (karyopherin subunit alpha 2)
- LHB (luteinizing hormone subunit beta)
- LHCGR (luteinizing hormone/choriogonadotropin receptor)
- MEN1 (menin 1)
- MTBS1 (mycobacterium tuberculosis, susceptibility to infection by, 1)
- MTBS2 (Mycobacterium tuberculosis, susceptibility to, 2)
- NCOR2 (nuclear receptor corepressor 2)
- NFKB1 (nuclear factor kappa B subunit 1)
- NHERF1 (NHERF family PDZ scaffold protein 1)
- NR2F1 (nuclear receptor subfamily 2 group F member 1)
- OPRD1 (opioid receptor delta 1)
- PIK3R1 (phosphoinositide-3-kinase regulatory subunit 1)
- PLAG1 (PLAG1 zinc finger)
- POU2F1 (POU class 2 homeobox 1)
- PPARA (peroxisome proliferator activated receptor alpha)
- PPP2CA (protein phosphatase 2 catalytic subunit alpha)
- PRKACA (protein kinase cAMP-activated catalytic subunit alpha)
- PTGIR (prostaglandin I2 receptor)
- PTK2 (protein tyrosine kinase 2)
- PTPN13 (protein tyrosine phosphatase non-receptor type 13)
- PTPRK (protein tyrosine phosphatase receptor type K)
- PTPRU (protein tyrosine phosphatase receptor type U)
- RELA (RELA proto-oncogene, NF-kB subunit)
- RGS18 (regulator of G protein signaling 18)
- SLC11A1 (solute carrier family 11 member 1)
- SMAD1 (SMAD family member 1)
- SP110 (SP110 nuclear body protein)
- STAT3 (signal transducer and activator of transcription 3)
- TFAP2A (transcription factor AP-2 alpha)
- THRA (thyroid hormone receptor alpha)
- TIRAP (TIR domain containing adaptor protein)
- TSHB (thyroid stimulating hormone subunit beta)
- TSHR (thyroid stimulating hormone receptor)
- VIPR1 (vasoactive intestinal peptide receptor 1)
